Organism: Homo sapiens
Source: Human Reference Atlas ASCT+B tables
Organ: peripheral nervous system
References: Rostock (2018) https://doi.org/10.1016/j.neuroscience.2017.11.047; https://doi.org/10.1016/j.neuroscience.2017.11.047; Haberberger (2019) https://doi.org/10.3389/fncel.2019.00271; https://doi.org/10.3389/fncel.2019.002711

Protein markers (1):
PIEZO2

Cell type: thoracic dorsal root ganglion Piezo2 neuron, peripheral nervous system
Located in: Thoracic dorsal root ganglion
